NONHSAG042755
Homo sapiens, miEAA, NPInter mature

microRNAs (6):
hsa-miR-7-2-3p hsa-miR-212-5p hsa-miR-296-3p hsa-miR-330-3p hsa-miR-139-3p hsa-miR-221-3p
